Organism: Homo sapiens
Source: miEAA, GO Annotations indirect mature

microRNAs (10):
- hsa-miR-369-3p
- hsa-miR-5692b
- hsa-miR-374b-5p
- hsa-miR-377-3p
- hsa-miR-494-3p
- hsa-miR-5583-3p
- hsa-miR-5692c
- hsa-miR-4517
- hsa-miR-153-5p
- hsa-miR-374a-5p

microRNA set: somatotropin secreting cell differentiation (GO:0060126)
